Organism: Schizosaccharomyces pombe
Source: Gene Ontology annotations
Aspect: molecular function
Evidence codes: IBA biological aspect of ancestor

Genes annotated directly (1):
- zng1 (nucleotide-binding domain-containing protein CobW/HypB/UreG): enables, IBA

GO term: zinc chaperone activity
Binding to and delivering zinc ions to a target protein.
Identifier: GO:0140827
Synonyms: zinc carrier activity
Parent terms: is a metallochaperone activity
